Organism: Homo sapiens
Source: miEAA, miRTarBase mature

microRNAs (99):
- hsa-miR-1275
- hsa-miR-4658
- hsa-miR-3154
- hsa-miR-1343-5p
- hsa-miR-3138
- hsa-miR-646
- hsa-miR-6757-5p
- hsa-miR-7152-3p
- hsa-miR-3654
- hsa-miR-644a
- hsa-miR-3972
- hsa-miR-6811-5p
- hsa-miR-4525
- hsa-miR-6790-5p
- hsa-miR-25-3p
- hsa-let-7c-5p
- hsa-miR-7158-3p
- hsa-miR-1324
- hsa-miR-3151-5p
- hsa-miR-5681b
- hsa-miR-3663-5p
- hsa-miR-7111-3p
- hsa-miR-4638-3p
- hsa-miR-323b-3p
- hsa-miR-3124-5p
- hsa-miR-4489
- hsa-miR-877-5p
- hsa-miR-32-5p
- hsa-miR-1299
- hsa-miR-3937
- hsa-miR-6870-5p
- hsa-miR-6761-5p
- hsa-miR-4706
- hsa-miR-3177-3p
- hsa-miR-1249-5p
- hsa-miR-6085
- hsa-miR-6742-5p
- hsa-miR-3659
- hsa-miR-6801-5p
- hsa-miR-15a-5p
- hsa-miR-765
- hsa-miR-4726-3p
- hsa-miR-423-5p
- hsa-miR-1184
- hsa-miR-574-5p
- hsa-miR-5007-5p
- hsa-miR-4447
- hsa-miR-4524b-3p
- hsa-miR-4323
- hsa-miR-1202
- hsa-miR-6813-5p
- hsa-miR-503-3p
- hsa-miR-363-3p
- hsa-miR-367-3p
- hsa-miR-5698
- hsa-miR-1915-3p
- hsa-miR-6780a-3p
- hsa-miR-6827-5p
- hsa-miR-147a
- hsa-miR-4472
- hsa-miR-6867-5p
- hsa-miR-4520-3p
- hsa-miR-6128
- hsa-miR-4326
- hsa-miR-3194-5p
- hsa-miR-5010-5p
- hsa-miR-1225-3p
- hsa-miR-4665-5p
- hsa-miR-625-5p
- hsa-miR-6511b-5p
- hsa-miR-4539
- hsa-miR-6131
- hsa-miR-7113-5p
- hsa-miR-92b-3p
- hsa-miR-518c-5p
- hsa-miR-8071
- hsa-miR-6796-5p
- hsa-miR-6077
- hsa-miR-3650
- hsa-miR-3184-5p
- hsa-miR-939-5p
- hsa-miR-3911
- hsa-miR-4723-5p
- hsa-miR-92a-3p
- hsa-miR-4324
- hsa-miR-6881-3p
- hsa-miR-124-3p
- hsa-miR-8485
- hsa-miR-484
- hsa-miR-6764-5p
- hsa-miR-4693-3p
- hsa-miR-4779
- hsa-miR-6797-5p
- hsa-miR-4749-5p
- hsa-miR-7111-5p
- hsa-miR-6889-5p
- hsa-miR-505-5p
- hsa-miR-875-3p
- hsa-miR-6777-5p

microRNA set: TMEM184B
